Organism: Dictyostelium discoideum
Source: Gene Ontology annotations
Aspect: cellular component
Evidence codes: IBA biological aspect of ancestor; IEA electronic annotation; ISS sequence or structural similarity

Genes annotated directly (2):
- spt16: part of, IEA; ISS; IBA
- ssrp1: part of, ISS; IBA

GO term: FACT complex
A histone chaperone complex that facilitates nucleosome disassembly and reassembly upon DNA or RNA polymerase passage.
Identifier: GO:0035101
Synonyms: Facilitates chromatin transcription complex
Parent terms: is a transcription elongation factor complex; part of chromatin
